# abnormal oral cavity morphology

Organism: Mus musculus
Source: Mouse Genome Informatics, Mammalian Phenotype annotations of single-gene genotypes

any structural anomaly of the anatomical cavity at the start of the digestive tract that is enclosed by the mouth

Genes whose perturbation gives this phenotype (10):
- Crkl (Crk like proto-oncogene, adaptor protein): Crkl<snoopy>/Crkl<snoopy> PMID:25565927
- Gata3 (GATA binding protein 3): Gata3<tm1Gsv>/Gata3<tm1Gsv> PMID:34383890
- Hhat (hedgehog acyltransferase): Hhat<Tg(TFAP2A-cre)1Will>/Hhat<Tg(TFAP2A-cre)1Will> PMID:23055936
- Irf6 (interferon regulatory factor 6): Irf6<Gt(OST398253)Lex>/Irf6<Gt(OST398253)Lex> PMID:24360809
- Ngfr (nerve growth factor receptor (TNFR superfamily, member 16)): Ngfr<tm1Jae>/Ngfr<tm1Jae> PMID:9268129
- Psph (phosphoserine phosphatase): Psph<tm1a(EUCOMM)Hmgu>/Psph<tm1a(EUCOMM)Hmgu>
- Sack1h (scaffolding CK1 anchoring protein H): Fam83h<tm1.1Jpsi>/Fam83h<tm1.1Jpsi> PMID:26788537
- Sfn (stratifin): Sfn<Er>/Sfn<Er> PMID:479550
- Sh3pxd2a (SH3 and PX domains 2A): Sh3pxd2a<tm1b(EUCOMM)Wtsi>/Sh3pxd2a<tm1b(EUCOMM)Wtsi>
- Specc1l (sperm antigen with calponin homology and coiled-coil domains 1-like): Specc1l<em3Kumc>/Specc1l<em3Kumc> PMID:34302166; Specc1l<em4Kumc>/Specc1l<em4Kumc> PMID:34302166

Identifier: MP:0013818
Synonyms: abnormal buccal cavity morphology; abnormal cavity of mouth morphology
Parent terms: is a abnormal mouth morphology
